# PMC9528698-NIHMS1835045-supplement-Supp Table 44 16.xlsx-TTN control-Gene TTN

Organism: Homo sapiens
Source: Enrichr library Rummagene kinases
Set type: gene sets mined from supplementary tables of open-access papers
Resource: https://rummagene.com/

Genes (100):
MAN1A1, AUH, ELL2, TXNIP, LDLRAD4, OGFRL1, BTBD9, PMS1, HRH1, RCAN1, TCP11L2, PRKAR2B, PDK4, P2RY12, WASHC2C, PICALM, DGCR6, CLEC4E, MS4A4A, TSC22D3, DGCR6L, WNT5B, PALD1, DAAM1, DLGAP2,
HBB, SARAF, GLIS3, SLC19A2, SORT1, CELF2, KCNMA1, RASSF1, TBC1D1, PRKCH, XYLT1, ST6GALNAC3, TBC1D15, IGF1R, PDE4D, TBXAS1, GARNL3, NCOA3, FAR2, FKBP5, ZBTB16, CSGALNACT1, AHDC1, SLC1A3, ALOX15B,
DAPK1, RHOBTB3, ABTB3, GGT7, PDE3A, SIRT5, NAALADL2, MS4A14, SRGAP2, CHPT1, HBD, LHFPL6, DEPTOR, USP53, JAZF1, PDE3B, ARRDC2, ELMO1, NHSL1, HDAC9, CPM, PHLPP1, DTNA, SNRNP70, ARRDC3,
MYL2, EVA1C, PSTPIP2, INSR, ELAPOR2, GRB10, ALCAM, C5, SRGAP1, MS4A4E, SESN1, FAM117B, ZNF846, FOXN3, WASHC2A, TNNI3, PRUNE2, MLIP, GCLC, CHKA, GFOD1, SMAP2, PDGFC, MB, PLCB1

Study: PMC9528698
